# PMC2615558__F4

Organism: Homo sapiens
Source: Harmonizome dataset PFOCR Pathway Figure Associations 2024
Set type: pathway
Association: protein-pathway associations extracted from figures in published literature
Measurement: association by literature curation

Genomic analysis of increased host immune and cell death responses induced by 1918 influenza virus (Pathway Figure Optical Character Recognition, )

Genes (19):
ATF3, BMPR1B, CALR, CASP8, CASP9, CD47, CSF3, FAS, FBN1, FOS, LGALS3, PLAT, PLAUR, PRRX1, RBL1, RYBP, SLC20A2, SPI1, TIMP3

Study: PMC2615558
Link: https://pfocr.wikipathways.org/figures/PMC2615558__F4.html
